Gene set: Unilateral Breast Neoplasms
Species: Homo sapiens
Database: Harmonizome dataset DisGeNET Gene-Disease Associations
Link: https://www.disgenet.org/browser/0/1/0/C4018978
Set type: disease
Association: gene-disease associations curated from genetic association studies
Measurement: genetic association by data aggregation from genome-wide association and other genetic association studies

Genes (7):
- TP53 (tumor protein p53)
- PALB2 (partner and localizer of BRCA2)
- BRCA1 (BRCA1 DNA repair associated)
- BRCA2 (BRCA2 DNA repair associated)
- ATM (ATM serine/threonine kinase)
- PGR (progesterone receptor)
- ERBB2 (erb-b2 receptor tyrosine kinase 2)
